Organism: Homo sapiens
Source: miEAA, miRPathDB GO Biological process mature

microRNAs (1):
- hsa-miR-1-3p

microRNA set: UDP-glucosylation
